Organism: Homo sapiens
Source: Enrichr library Jensen TISSUES (part 4 of 5)
Set type: genes or proteins expressed in a tissue or cell type
Resource: http://tissues.jensenlab.org/

Genes, continued:
PEDS1, PEF1, PEG3, PELI1, PELI2, PELI3, PELO, PELP1, PEMT, PENK, PEPD, PER1, PER2, PER3, PES1, PET100, PET117, PEX1, PEX10, PEX11A, PEX11B, PEX12, PEX13, PEX14, PEX16,
PEX19, PEX2, PEX26, PEX3, PEX39, PEX5, PEX6, PEX7, PF4, PF4V1, PFAS, PFDN1, PFDN2, PFDN4, PFDN5, PFDN6, PFKFB2, PFKFB3, PFKFB4, PFKL, PFKM, PFKP, PFN1, PFN2, PFN3,
PFN4, PGAM1, PGAM2, PGAM4, PGAP1, PGAP2, PGAP3, PGAP4, PGAP6, PGBD2, PGBD3, PGBDF, PGD, PGGHG, PGGT1B, PGK1, PGLS, PGLYRP1, PGLYRP2, PGLYRP4, PGM1, PGM2, PGM2L1, PGM3, PGP,
PGPEP1, PGPEP1L, PGRMC1, PGRMC2, PGS1, PHACTR1, PHACTR2, PHACTR3, PHACTR4, PHAF1, PHAX, PHB1, PHB2, PHC1, PHC2, PHC3, PHETA2, PHF1, PHF10, PHF11, PHF12, PHF13, PHF14, PHF19, PHF2,
PHF20, PHF20L1, PHF21A, PHF23, PHF3, PHF5A, PHF6, PHF7, PHF8, PHGDH, PHIP, PHKA2, PHKB, PHKG1, PHKG2, PHLDA1, PHLDA2, PHLDA3, PHLDB1, PHLDB2, PHLDB3, PHLPP1, PHLPP2, PHOSPHO1, PHOSPHO2,
PHPT1, PHRF1, PHTF1, PHTF2, PHYH, PHYHIP, PHYKPL, PI15, PI16, PI4K2B, PI4KA, PI4KB, PIANP, PIAS1, PIAS2, PIAS3, PIAS4, PIBF1, PICALM, PICK1, PID1, PIDD1, PIERCE1, PIEZO1, PIF1,
PIGA, PIGB, PIGC, PIGF, PIGG, PIGH, PIGK, PIGL, PIGN, PIGO, PIGP, PIGQ, PIGR, PIGS, PIGT, PIGU, PIGV, PIGW, PIGX, PIGZ, PIH1D1, PIK3AP1, PIK3C2A, PIK3C2B, PIK3C3,
PIK3CA, PIK3CB, PIK3CD, PIK3CD-AS1, PIK3CG, PIK3IP1, PIK3R1, PIK3R2, PIK3R3, PIK3R4, PIK3R5, PIKFYVE, PILRA, PILRB, PIM1, PIM2, PIM3, PIMREG, PIN1, PIN4, PINK1, PIP, PIP4K2A, PIP4K2B, PIP4K2C,
PIP4P1, PIP4P2, PIP5K1A, PIP5K1B, PIP5K1C, PIP5KL1, PIPOX, PIR, PISD, PITHD1, PITPNA, PITPNB, PITPNC1, PITPNM1, PITPNM2, PITRM1, PITX1, PITX3, PIWIL1, PIWIL4, PJA1, PJA2, PJVK, PKD1, PKD1L1,
PKD1L1-AS1, PKD2, PKD2L2, PKDCC, PKHD1, PKHD1L1, PKIA, PKIB, PKIG, PKLR, PKM, PKMYT1, PKN1, PKN2, PKN3, PKNOX1, PKNOX2, PKP1, PKP2, PKP4, PLA1A, PLA2G10, PLA2G12A, PLA2G15, PLA2G2A,
PLA2G2C, PLA2G3, PLA2G4A, PLA2G4C, PLA2G4D, PLA2G5, PLA2G6, PLA2R1, PLAA, PLAAT1, PLAAT2, PLAAT3, PLAAT4, PLAAT5, PLAC8, PLAGL1, PLAGL2, PLAT, PLAU, PLAUR, PLB1, PLBD1, PLBD2, PLCB1, PLCB2,
PLCB3, PLCD1, PLCD3, PLCD4, PLCE1, PLCG1, PLCG2, PLCH1, PLCH2, PLCL1, PLCL2, PLCXD1, PLCXD2, PLCXD3, PLD1, PLD2, PLD3, PLD4, PLD5, PLEC, PLEK, PLEK2, PLEKHA1, PLEKHA2, PLEKHA3,
PLEKHA4, PLEKHA5, PLEKHA7, PLEKHB2, PLEKHD1, PLEKHF1, PLEKHF2, PLEKHG1, PLEKHG2, PLEKHG3, PLEKHG4, PLEKHG5, PLEKHG6, PLEKHH2, PLEKHH3, PLEKHJ1, PLEKHM2, PLEKHM3, PLEKHN1, PLEKHO1, PLEKHO2, PLEKHS1, PLET1, PLG, PLGRKT,
PLIN2, PLIN3, PLIN5, PLK1, PLK2, PLK3, PLK4, PLK5, PLOD1, PLOD2, PLOD3, PLP1, PLP2, PLPBP, PLPP1, PLPP2, PLPP3, PLPP4, PLPP5, PLPP7, PLPPR2, PLPPR3, PLPPR5, PLRG1, PLS1,
PLS3, PLSCR1, PLSCR3, PLSCR5, PLTP, PLXDC1, PLXDC2, PLXNA1, PLXNA2, PLXNA3, PLXNB1, PLXNB2, PLXNC1, PLXND1, PM20D2, PMAIP1, PMFBP1, PML, PMM1, PMM2, PMP22, PMPCA, PMPCB, PMS1, PMS2,
PMVK, PNCK, PNISR, PNKD, PNKP, PNLIP, PNMA1, PNMA6A, PNMA8A, PNMA8B, PNN, PNO1, PNOC, PNP, PNPLA1, PNPLA2, PNPLA4, PNPLA5, PNPLA6, PNPLA7, PNPLA8, PNPO, PNPT1, PNRC1, PNRC2,
POC1A, POC1B, POC5, PODN, PODNL1, PODXL, PODXL2, POF1B, POFUT1, POFUT2, POFUT3, POFUT4, POGK, POGLUT1, POGLUT2, POGLUT3, POGZ, POLA1, POLA2, POLB, POLD1, POLD2, POLD3, POLD4, POLDIP3,
POLE, POLE2, POLE3, POLE4, POLG, POLH, POLI, POLK, POLL, POLM, POLQ, POLR1A, POLR1B, POLR1C, POLR1D, POLR1E, POLR1F, POLR1G, POLR2A, POLR2B, POLR2C, POLR2D, POLR2E, POLR2F, POLR2G,
POLR2H, POLR2I, POLR2J, POLR2J3, POLR2K, POLR2L, POLR3A, POLR3B, POLR3C, POLR3D, POLR3E, POLR3F, POLR3GL, POLR3H, POLR3K, POLRMT, POM121, POM121C, POM121L2, POM121L7P, POMGNT1, POMGNT2, POMK, POMP, POMT1,
POMT2, POMZP3, PON1, PON2, POP4, POP5, POP7, POPDC1, POPDC3, POR, PORCN, POSTN, POT1, POTEB, POTEC, POTEE, POTEF, POTEG, POTEH, POTEI, POTEJ, POU2AF1, POU2AF2, POU2F1, POU2F2,
POU3F4, POU6F1, POU6F2, PP13004, PP2D1, PPA1, PPA2, PPARA, PPARD, PPARG, PPAT, PPBP, PPCDC, PPCS, PPDPF, PPEF1, PPFIA1, PPFIA2, PPFIA3, PPFIA4, PPFIBP1, PPFIBP2, PPHLN1, PPIA, PPIAL4G,
PPIB, PPIC, PPID, PPIE, PPIF, PPIG, PPIH, PPIL1, PPIL2, PPIL3, PPIL4, PPIP5K1, PPIP5K2, PPM1A, PPM1B, PPM1D, PPM1E, PPM1F, PPM1G, PPM1H, PPM1K, PPM1L, PPM1M, PPM1N, PPME1,
PPOX, PPP1CA, PPP1CB, PPP1CC, PPP1R11, PPP1R12A, PPP1R12B, PPP1R12C, PPP1R13B, PPP1R13L, PPP1R14A, PPP1R14B, PPP1R14D, PPP1R15A, PPP1R15B, PPP1R16A, PPP1R16B, PPP1R1B, PPP1R1C, PPP1R2, PPP1R21, PPP1R26, PPP1R27, PPP1R35, PPP1R37,
PPP1R3B, PPP1R3D, PPP1R3E, PPP1R3F, PPP1R42, PPP1R7, PPP1R8, PPP1R9A, PPP2CA, PPP2CB, PPP2R1A, PPP2R1B, PPP2R2A, PPP2R2B, PPP2R2C, PPP2R2D, PPP2R3A, PPP2R3B, PPP2R3C, PPP2R5A, PPP2R5B, PPP2R5C, PPP2R5D, PPP2R5E, PPP3CA,
PPP3CB, PPP3CC, PPP4C, PPP4R1, PPP4R1L, PPP4R2, PPP4R3A, PPP4R3B, PPP4R4, PPP5C, PPP6C, PPP6R1, PPP6R2, PPP6R3, PPRC1, PPT1, PPT2, PPTC7, PPWD1, PQBP1, PRADC1, PRAF2, PRAG1, PRAM1, PRAME,
PRAMEF12, PRAMEF7, PRAMEF8, PRC1, PRCC, PRCP, PRDM1, PRDM10, PRDM11, PRDM14, PRDM15, PRDM2, PRDM4, PRDM5, PRDM6, PRDM8, PRDX1, PRDX2, PRDX3, PRDX4, PRDX5, PRDX6, PREB, PRELID1, PRELID2,
PRELID3B, PRELP, PREP, PREPL, PREX1, PREX2, PRF1, PRG2, PRG3, PRH1, PRH2, PRICKLE1, PRICKLE2, PRICKLE3, PRICKLE4, PRIM1, PRIMPOL, PRKAA1, PRKAB1, PRKAB2, PRKACA, PRKACB, PRKACG, PRKAG1, PRKAG2,
PRKAR1A, PRKAR1B, PRKAR2A, PRKAR2B, PRKCA, PRKCB, PRKCD, PRKCE, PRKCG, PRKCH, PRKCI, PRKCQ, PRKCSH, PRKCZ, PRKD1, PRKD2, PRKD3, PRKG1, PRKG2, PRKN, PRKRA, PRKRIP1, PRKX, PRLHR, PRM3,
PRMT1, PRMT2, PRMT2IP, PRMT3, PRMT5, PRMT6, PRMT7, PRMT8, PRMT9, PRNP, PROB1, PROC, PROCA1, PROCR, PRODH, PROK2, PROKR1, PROKR2, PROM1, PROM2, PRORP, PROS1, PROSER1, PROSER2, PROSER3,
PROX2, PROZ, PRP4K, PRPF18, PRPF19, PRPF3, PRPF31, PRPF38A, PRPF38B, PRPF39, PRPF4, PRPF40A, PRPF40B, PRPF6, PRPF8, PRPS1, PRPS2, PRPSAP1, PRPSAP2, PRR11, PRR12, PRR13, PRR14, PRR15, PRR15L,
PRR16, PRR23E, PRR25, PRR30, PRR33, PRR4, PRR5L, PRR7, PRRC1, PRRC2A, PRRC2B, PRRC2C, PRRG3, PRRG4, PRRT1, PRRT3, PRRT4, PRRX1, PRRX2, PRSS1, PRSS16, PRSS21, PRSS22, PRSS23, PRSS36,
PRSS38, PRSS42P, PRSS48, PRSS50, PRSS53, PRSS54, PRSS57, PRTFDC1, PRTG, PRTN3, PRUNE1, PRUNE2, PRXL2B, PRXL2C, PSAP, PSAPL1, PSAT1, PSD, PSD2, PSD4, PSEN1, PSENEN, PSG1, PSG11, PSIP1,
PSKH1, PSKH2, PSMA1, PSMA2, PSMA3, PSMA4, PSMA5, PSMA6, PSMA7, PSMA8, PSMB1, PSMB10, PSMB2, PSMB3, PSMB4, PSMB5, PSMB6, PSMB7, PSMC1, PSMC2, PSMC3, PSMC3IP, PSMC4, PSMC5, PSMC6,
PSMD1, PSMD10, PSMD11, PSMD12, PSMD13, PSMD14, PSMD2, PSMD3, PSMD4, PSMD5, PSMD6, PSMD7, PSMD8, PSMD9, PSME1, PSME2, PSME3, PSME3IP1, PSME4, PSMF1, PSMG1, PSMG2, PSMG3, PSMG4, PSPC1,
PSPH, PSRC1, PSTK, PSTPIP1, PSTPIP2, PTAFR, PTAR1, PTBP1, PTBP2, PTBP3, PTCD2, PTCD3, PTCH1, PTCH2, PTCHD1, PTCHD3, PTCHD4, PTDSS1, PTDSS2, PTEN, PTER, PTF1A, PTGDS, PTGER2, PTGER4,
PTGES, PTGES2, PTGES3, PTGES3L-AARSD1, PTGIR, PTGIS, PTGR1, PTGR3, PTGS1, PTGS2, PTH1R, PTH2R, PTK2, PTK2B, PTK6, PTK7, PTMA, PTMS, PTOV1, PTP4A1, PTP4A2, PTPA, PTPDC1, PTPMT1, PTPN1,
PTPN11, PTPN12, PTPN13, PTPN14, PTPN18, PTPN2, PTPN20, PTPN21, PTPN22, PTPN23, PTPN4, PTPN5, PTPN6, PTPN7, PTPN9, PTPRA, PTPRC, PTPRCAP, PTPRD, PTPRE, PTPRF, PTPRJ, PTPRM, PTPRN2, PTPRQ,
PTPRR, PTPRS, PTPRT, PTPRU, PTRH1, PTRH2, PTRHD1, PTS, PTTG1, PTTG1IP, PTX3, PUDP, PUF60, PUM1, PUM2, PUM3, PURA, PURB, PURG, PUS1, PUS10, PUS3, PUS7, PUS7L, PUSL1,
PVR, PVRIG, PWP1, PWP2, PWWP2A, PWWP3B, PXDN, PXK, PXMP2, PXMP4, PXN, PXT1, PXYLP1, PYCARD, PYCR1, PYCR2, PYGB, PYGL, PYGM, PYGO1, PYGO2, PYHIN1, PYM1, PYROXD1, PYROXD2,
PYURF, PZP, Q1AN28, Q5VXX5, Q6ZP70, Q6ZRL6, Q6ZUH9, Q86VG7, Q8NAS8, Q8NGM6, Q9H388, Q9H3B6, Q9H3C3, Q9HAZ8, Q9P1D0, Q9P1L5, QARS, QDPR, QKI, QNG1, QPCT, QPCTL, QPRT, QRFP, QRICH1,
QRICH2, QRSL1, QSER1, QSOX1, QSOX2, QTGAL, QTMAN, QTRT1, QTRT2, R3HCC1, R3HCC1L, R3HDM1, R3HDM2, R3HDM4, RAB10, RAB11A, RAB11B, RAB11FIP1, RAB11FIP2, RAB11FIP3, RAB11FIP4, RAB11FIP5, RAB12, RAB13, RAB14,
RAB15, RAB17, RAB18, RAB19, RAB1A, RAB1B, RAB20, RAB21, RAB22A, RAB23, RAB24, RAB25, RAB26, RAB27A, RAB27B, RAB28, RAB29, RAB2A, RAB2B, RAB30, RAB31, RAB32, RAB33A, RAB33B, RAB34,
RAB35, RAB37, RAB39B, RAB3D, RAB3GAP1, RAB3GAP2, RAB3IL1, RAB3IP, RAB40C, RAB41, RAB4A, RAB4B, RAB4BP, RAB5A, RAB5B, RAB5C, RAB5IF, RAB6A, RAB6B, RAB6C, RAB7A, RAB8A, RAB8B, RAB9A, RABAC1,
RABEP1, RABEP2, RABEPK, RABGAP1, RABGAP1L, RABGGTA, RABGGTB, RABIF, RABL2A, RABL3, RABL6, RAC1, RAC2, RAC3, RACGAP1, RACK1, RAD1, RAD17, RAD18, RAD21, RAD21L1, RAD23A, RAD23B, RAD50, RAD51,
RAD51AP1, RAD51AP2, RAD51B, RAD51C, RAD51D, RAD52, RAD54B, RAD54L, RAD54L2, RAD9A, RADX, RAE1, RAET1E, RAF1, RAG1, RAG2, RAI1, RALA, RALB, RALBP1, RALGAPA1, RALGAPA2, RALGAPB, RALGDS, RALGPS1,
RALGPS2, RALY, RAMAC, RAN, RANBP1, RANBP10, RANBP17, RANBP2, RANBP3, RANBP3L, RANBP6, RANBP9, RANGAP1, RANGRF, RAP1A, RAP1B, RAP1GAP2, RAP1GDS1, RAP2A, RAP2B, RAP2C, RAPGEF1, RAPGEF2, RAPGEF3, RAPGEF4,
RAPGEF5, RAPGEFL1, RAPH1, RAPSN, RARA, RARB, RARG, RARRES1, RARRES2, RARS1, RARS2, RASA1, RASA2, RASA3, RASA4, RASA4B, RASAL1, RASAL2, RASAL3, RASD1, RASD2, RASEF, RASGEF1A, RASGEF1B, RASGEF1C,
RASGRF1, RASGRF2, RASGRP1, RASGRP2, RASGRP3, RASGRP4, RASL10B, RASL11A, RASL12, RASSF1, RASSF2, RASSF3, RASSF4, RASSF5, RASSF6, RASSF7, RASSF8, RASSF9, RAVER1, RAVER2, RB1, RB1CC1, RBAK, RBBP4, RBBP5,
RBBP6, RBBP7, RBBP8, RBBP8NL, RBBP9, RBCK1, RBFA, RBFOX2, RBIS, RBKS, RBL1, RBL2, RBM10, RBM11, RBM12, RBM12B, RBM14, RBM15, RBM15B, RBM17, RBM18, RBM19, RBM20, RBM22, RBM23,
RBM25, RBM26, RBM27, RBM28, RBM3, RBM33, RBM34, RBM38, RBM39, RBM41, RBM42, RBM43, RBM45, RBM47, RBM48, RBM4B, RBM5, RBM6, RBM7, RBM8A, RBMS1, RBMS2, RBMS3, RBMX2, RBMXL1,
RBMXL3, RBP1, RBP4, RBP5, RBP7, RBPJ, RBSN, RC3H1, RC3H2, RCAN1, RCAN2, RCAN3, RCBTB1, RCBTB2, RCC1, RCC1L, RCC2, RCCD1, RCE1, RCHY1, RCL1, RCN1, RCN2, RCN3, RCOR1,
RCOR2, RCOR3, RCSD1, RDH10, RDH11, RDH13, RDH14, RDH16, RDH5, RDX, REC114, REC8, RECK, RECQL, RECQL5, REDIC1, REEP3, REEP4, REEP5, REEP6, REG1A, REG3G, REL, RELA, RELB,
RELCH, RELL1, RELN, RELT, REM1, REM2, RENBP, REP15, REPIN1, REPS1, REPS2, RER1, RERE, RERG, RERGL, RESF1, RESP18, REST, RET, RETN, RETREG1, RETREG2, RETREG3, RETSAT, REV1,
REV3L, REX1BD, REXO1, REXO1L11P, REXO2, REXO4, RFC1, RFC2, RFC3, RFC4, RFC5, RFESD, RFFL, RFK, RFLNB, RFNG, RFPL1, RFPL3S, RFPL4A, RFT1, RFTN1, RFTN2, RFWD3, RFX1, RFX2,
RFX3, RFX5, RFX7, RFX8, RFXANK, RFXAP, RGCC, RGL1, RGL3, RGL4, RGMA, RGP1, RGPD1, RGPD3, RGPD4, RGPD6, RGPD8, RGS1, RGS10, RGS11, RGS12, RGS13, RGS14, RGS16, RGS18,
RGS19, RGS2, RGS22, RGS3, RGS4, RGS5, RGS6, RGS7, RGS7BP, RGS9BP, RHAG, RHBDD1, RHBDD2, RHBDD3, RHBDF2, RHBDL1, RHBDL2, RHBDL3, RHCE, RHCG, RHD, RHEB, RHEBL1, RHEX, RHNO1,
RHOA, RHOB, RHOBTB1, RHOBTB2, RHOBTB3, RHOC, RHOD, RHOF, RHOG, RHOH, RHOJ, RHOQ, RHOT1, RHOT2, RHOU, RHOV, RHPN1, RHPN2, RIBC1, RIBC2, RIC1, RIC3, RIC8A, RIC8B, RICTOR,
RIDA, RIF1, RIGI, RIIAD1, RILP, RILPL1, RILPL2, RIMBP2, RIMKLA, RIMKLB, RIMOC1, RIMS1, RIMS2, RIMS3, RIMS4, RIN1, RIN2, RIN3, RING1, RINL, RINT1, RIOK1, RIOK2, RIOK3, RIOX2,
RIPK1, RIPK2, RIPK3, RIPK4, RIPOR1, RIPOR2, RIPOR3, RIPPLY3, RIT1, RITA1, RLF, RLIG1, RLIM, RLN3, RMC1, RMDN1, RMDN2, RMDN3, RMI1, RMI2, RMND1, RMND5A, RMND5B, RMP64, RNASE1,
RNASE11, RNASE2, RNASE3, RNASE6, RNASE7, RNASE9, RNASEH1, RNASEH2A, RNASEH2B, RNASEH2C, RNASEK, RNASEK-C17orf49, RNASEL, RNF10, RNF103, RNF11, RNF111, RNF112, RNF113A, RNF113B, RNF114, RNF115, RNF121, RNF122, RNF123,
RNF125, RNF126, RNF128, RNF13, RNF130, RNF135, RNF138, RNF139, RNF14, RNF141, RNF144A, RNF144B, RNF145, RNF146, RNF149, RNF151, RNF157, RNF166, RNF167, RNF168, RNF169, RNF17, RNF170, RNF180, RNF181,
RNF182, RNF185, RNF187, RNF19A, RNF19B, RNF2, RNF20, RNF207, RNF212B, RNF213, RNF214, RNF215, RNF216, RNF217, RNF220, RNF24, RNF25, RNF26, RNF31, RNF32, RNF34, RNF38, RNF4, RNF40, RNF41,
RNF43, RNF44, RNF5, RNF6, RNF7, RNF8, RNFT1, RNFT2, RNGTT, RNH1, RNLS, RNMT, RNPC3, RNPEP, RNPEPL1, RNPS1, RO60, ROBO1, ROBO2, ROBO3, ROCK1, ROCK2, ROGDI, ROMO1, ROPN1,
ROPN1B, ROPN1L, ROR2, RORA, RORB, RP1-241P17, RP2, RP9, RPA1, RPA2, RPA3, RPAIN, RPAP1, RPAP2, RPAP3, RPE, RPF1, RPF2, RPGR, RPGRIP1, RPGRIP1L, RPH3A, RPIA, RPL10, RPL10A,
RPL10L, RPL11, RPL12, RPL13, RPL13A, RPL14, RPL15, RPL17-C18orf32, RPL18, RPL18A, RPL19, RPL21, RPL22, RPL22L1, RPL23, RPL23A, RPL24, RPL26, RPL26L1, RPL27, RPL27A, RPL28, RPL29, RPL3, RPL30,
RPL31, RPL32, RPL34, RPL35, RPL35A, RPL36, RPL36A, RPL36AL, RPL37, RPL37A, RPL38, RPL39, RPL39L, RPL4, RPL41, RPL5, RPL6, RPL7, RPL7A, RPL7L1, RPL8, RPL9, RPLP0, RPLP1, RPLP2,
RPN1, RPN2, RPP14, RPP21, RPP25, RPP25L, RPP30, RPP38, RPP40, RPRD1A, RPRD1B, RPRD2, RPRML, RPS10, RPS11, RPS12, RPS13, RPS14, RPS15, RPS15A, RPS16, RPS17, RPS18, RPS19, RPS19BP1,
RPS2, RPS20, RPS21, RPS23, RPS24, RPS25, RPS26, RPS27A, RPS27L, RPS28, RPS29, RPS3, RPS3A, RPS4X, RPS4Y1, RPS4Y2, RPS5, RPS6, RPS6KA1, RPS6KA2, RPS6KA3, RPS6KA4, RPS6KA5, RPS6KA6, RPS6KB1,
RPS6KB2, RPS6KC1, RPS6KL1, RPS7, RPS8, RPS9, RPSA, RPSA2, RPTOR, RPUSD1, RPUSD2, RPUSD3, RPUSD4, RRAD, RRAGA, RRAGB, RRAGC, RRAGD, RRAS, RRAS2, RRBP1, RREB1, RRM1, RRM2, RRM2B,
RRN3, RRP1, RRP12, RRP15, RRP1B, RRP36, RRP7A, RRP8, RRP9, RRS1, RSAD1, RSAD2, RSBN1, RSBN1L, RSF1, RSKR, RSL1D1, RSL24D1, RSPH1, RSPH10B, RSPH10B2, RSPH14, RSPH3, RSPH4A, RSPH6A,
RSPO2, RSPO3, RSPRY1, RSRC1, RSRC2, RSRP1, RSU1, RTBDN, RTCA, RTCB, RTF1, RTF2, RTKN, RTL10, RTL3, RTL4, RTL5, RTL6, RTL8A, RTL8B, RTL8C, RTN1, RTN2, RTN3, RTN4,
RTN4IP1, RTN4R, RTN4RL1, RTP2, RTP3, RTP4, RTP5, RTRAF, RTTN, RUBCN, RUBCNL, RUFY1, RUFY2, RUFY3, RUFY4, RUMY1, RUMY2, RUMY3, RUMY4, RUNDC1, RUNDC3A, RUNX1, RUNX2, RUNX3, RUSC1,
RUSC2, RUSF1, RUVBL1, RUVBL2, RWDD1, RWDD2A, RWDD2B, RWDD3, RWDD4, RXRA, RXRB, RXRG, RXYLT1, RYBP, RYK, RYR2, RYR3, S100A10, S100A11, S100A12, S100A13, S100A2, S100A4, S100A5, S100A6,
S100A8, S100A9, S100B, S100P, S100PBP, S100Z, S1PR1, S1PR3, S1PR4, S1PR5, SAA1, SAA4, SAAL1, SAC3D1, SACK1A, SACK1B, SACK1C, SACK1D, SACK1H, SACM1L, SACS, SAE1, SAFB, SAFB2, SAGE1,
SALL1, SALL2, SAMD1, SAMD10, SAMD11, SAMD14, SAMD15, SAMD3, SAMD4A, SAMD4B, SAMD8, SAMD9, SAMD9L, SAMHD1, SAMM50, SAMSN1, SAMTOR, SANBR, SAP130, SAP18, SAP25, SAP30, SAP30BP, SAP30L, SAPCD1,
SAPCD2, SAR1A, SAR1B, SARAF, SARDH, SARNP, SARS1, SARS2, SART1, SART3, SASH1, SASH3, SASS6, SAT1, SAT2, SATB1, SATB2, SATL1, SAV1, SAXO1, SAXO2, SAXO4, SAXO5, SAXO6, SAYSD1,
SBDS, SBF1, SBF2, SBNO1, SBNO2, SBSPON, SC5D, SCAF1, SCAF11, SCAF4, SCAF8, SCAI, SCAMP2, SCAMP3, SCAMP4, SCAND1, SCAND3, SCAP, SCAPER, SCARA5, SCARB1, SCARB2, SCARF1, SCARF2, SCCPDH,
SCD, SCEL, SCFD1, SCFD2, SCG2, SCGB1C1, SCGB1D2, SCGB2A2, SCGB2B2, SCIMP, SCIN, SCLT1, SCLY, SCMH1, SCML1, SCML2, SCML4, SCN10A, SCN1A, SCN1B, SCN2B, SCN3A, SCN3B, SCN7A, SCN9A,
SCNM1, SCNN1A, SCNN1D, SCO1, SCO2, SCOC, SCP2, SCP2D1, SCP2D1-AS1, SCPEP1, SCRG1, SCRIB, SCRN1, SCRN2, SCRN3, SCRT1, SCTR, SCUBE1, SCUBE2, SCUBE3, SCX, SCYL1, SCYL2, SCYL3, SDAD1,
SDC1, SDC2, SDC3, SDC4, SDCBP, SDCCAG8, SDE2, SDF2, SDF2L1, SDF4, SDHA, SDHAF1, SDHAF2, SDHAF3, SDHAF4, SDHB, SDHC, SDHD, SDK1, SDR39U1, SDR42E1, SDS, SDSL, SEBOX, SEC11A,
SEC11C, SEC13, SEC14L1, SEC14L4, SEC14L5, SEC16A, SEC16B, SEC22A, SEC22C, SEC23A, SEC23B, SEC23IP, SEC24A, SEC24B, SEC24C, SEC24D, SEC31A, SEC31B, SEC61A1, SEC61A2, SEC61B, SEC61G, SEC62, SEC63, SECISBP2,
SECISBP2L, SECTM1, SEH1L, SEL1L, SEL1L3, SELE, SELENBP1, SELENOF, SELENOH, SELENOI, SELENOK, SELENOM, SELENON, SELENOO, SELENOS, SELENOT, SELENOW, SELL, SELP, SELPLG, SEM1, SEMA3A, SEMA3C, SEMA3E, SEMA3F,
SEMA3G, SEMA4A, SEMA4B, SEMA4C, SEMA4D, SEMA4G, SEMA6A, SEMA6B, SEMA7A, SEMG2, SENP1, SENP2, SENP3, SENP5, SENP6, SENP7, SENP8, SEPHS1, SEPHS2, SEPSECS, SEPTIN1, SEPTIN10, SEPTIN11, SEPTIN12, SEPTIN14,
SEPTIN2, SEPTIN4, SEPTIN5, SEPTIN6, SEPTIN7, SEPTIN8, SEPTIN9, SERAC1, SERBP1, SERF1A, SERF1B, SERGEF, SERHL2, SERINC1, SERINC2, SERINC3, SERINC5, SERP1, SERP2, SERPINA1, SERPINA3, SERPINA7, SERPINB1, SERPINB10, SERPINB12,
SERPINB5, SERPINB6, SERPINB7, SERPINB8, SERPINB9, SERPINC1, SERPIND1, SERPINE2, SERPINF1, SERPINF2, SERPING1, SERPINH1, SERPINI1, SERTAD1, SERTAD2, SERTAD3, SERTAD4, SESN1, SESN2, SESN3, SESTD1, SET, SETD1A, SETD1B, SETD2,
SETD3, SETD4, SETD5, SETD6, SETD7, SETD9, SETDB1, SETDB2, SETMAR, SETX, SEZ6, SF1, SF3A1, SF3A2, SF3A3, SF3B1, SF3B2, SF3B3, SF3B4, SF3B5, SF3B6, SFI1, SFMBT1, SFMBT2, SFPQ,
SFR1, SFRP5, SFSWAP, SFT2D1, SFT2D2, SFTPC, SFTPD, SFXN1, SFXN2, SFXN3, SFXN4, SFXN5, SGCB, SGCZ, SGF29, SGIP1, SGK1, SGMS1, SGMS2, SGO1, SGO2, SGPL1, SGPP1, SGSH, SGSM1,
SGSM2, SGSM3, SGTA, SGTB, SH2B1, SH2B2, SH2B3, SH2D1A, SH2D1B, SH2D2A, SH2D3A, SH2D3C, SH2D4A, SH2D4B, SH2D5, SH2D6, SH3BGRL, SH3BGRL2, SH3BGRL3, SH3BP2, SH3BP4, SH3BP5, SH3BP5L, SH3D19, SH3GL1,
SH3GL2, SH3GLB1, SH3GLB2, SH3KBP1, SH3PXD2A, SH3RF1, SH3RF2, SH3RF3, SH3TC1, SH3YL1, SHANK1, SHANK2, SHARPIN, SHB, SHC1, SHC2, SHCBP1, SHE, SHF, SHFL, SHH, SHISA3, SHISA4, SHISA5, SHISA6,
SHISA7, SHISA9, SHISAL1, SHKBP1, SHLD1, SHLD2, SHMT1, SHMT2, SHOC2, SHPK, SHPRH, SHQ1, SHROOM1, SHROOM2, SHROOM4, SHTN1, SIAE, SIAH1, SIAH2, SIDT1, SIDT2, SIGIRR, SIGLEC1, SIGLEC10, SIGLEC5,
SIGLEC7, SIGLEC8, SIGLEC9, SIGLECL1, SIGMAR1, SIK1, SIK2, SIK3, SIKE1, SIL1, SIM1, SIM2, SIMC1, SIN3A, SIN3B, SINHCAF, SIPA1, SIPA1L1, SIPA1L2, SIPA1L3, SIRAL1, SIRAL2, SIRPA, SIRPB1, SIRPB2,
SIRPD, SIRPG, SIRT1, SIRT2, SIRT3, SIRT4, SIRT5, SIRT6, SIRT7, SIT1, SIVA1, SIX3, SIX6, SKA1, SKA2, SKA3, SKAP1, SKAP2, SKI, SKIC3, SKIC8, SKIDA1, SKIL, SKOR1, SKP1,
SKP2, SLA, SLA2, SLAIN1, SLAIN2, SLAMF1, SLAMF6, SLAMF7, SLAMF9, SLBP, SLC10A1, SLC10A3, SLC10A7, SLC11A1, SLC11A2, SLC12A2, SLC12A3, SLC12A4, SLC12A6, SLC12A7, SLC12A9, SLC13A1, SLC13A3, SLC14A1, SLC15A2,
SLC15A3, SLC15A4, SLC15A5, SLC16A1, SLC16A12, SLC16A14, SLC16A2, SLC16A3, SLC16A4, SLC16A5, SLC16A6, SLC16A7, SLC17A3, SLC17A4, SLC17A5, SLC17A8, SLC17A9, SLC18A2, SLC18B1, SLC19A1, SLC19A2, SLC19A3, SLC1A1, SLC1A3, SLC1A4,
SLC1A5, SLC1A6, SLC20A1, SLC20A2, SLC22A1, SLC22A14, SLC22A15, SLC22A16, SLC22A17, SLC22A23, SLC22A24, SLC22A25, SLC22A3, SLC22A4, SLC22A9, SLC23A2, SLC23A3, SLC24A2, SLC24A3, SLC24A4, SLC25A1, SLC25A10, SLC25A11, SLC25A12, SLC25A13,
SLC25A14, SLC25A15, SLC25A16, SLC25A17, SLC25A18, SLC25A19, SLC25A20, SLC25A21, SLC25A22, SLC25A23, SLC25A24, SLC25A25, SLC25A26, SLC25A27, SLC25A28, SLC25A29, SLC25A3, SLC25A30, SLC25A32, SLC25A33, SLC25A34, SLC25A35, SLC25A36, SLC25A37, SLC25A38,
SLC25A39, SLC25A4, SLC25A40, SLC25A42, SLC25A44, SLC25A45, SLC25A46, SLC25A47, SLC25A5, SLC25A51, SLC25A52, SLC25A53, SLC25A6, SLC26A1, SLC26A11, SLC26A6, SLC26A7, SLC26A8, SLC26A9, SLC27A2, SLC27A3, SLC27A4, SLC27A5, SLC28A1, SLC28A2,
SLC28A3, SLC29A1, SLC29A2, SLC29A3, SLC2A1, SLC2A13, SLC2A14, SLC2A3, SLC2A4, SLC2A4RG, SLC2A5, SLC2A6, SLC2A8, SLC2A9, SLC30A1, SLC30A10, SLC30A2, SLC30A5, SLC30A6, SLC30A7, SLC30A8, SLC30A9, SLC31A1, SLC31A2, SLC33A1,
SLC33A2, SLC34A1, SLC35A1, SLC35A2, SLC35A3, SLC35A4, SLC35A5, SLC35B1, SLC35B2, SLC35B3, SLC35B4, SLC35D1, SLC35D2, SLC35D3, SLC35D4, SLC35E1, SLC35E2A, SLC35E2B, SLC35E3, SLC35E4, SLC35F2, SLC35F3, SLC35F4, SLC35F5, SLC35F6,
SLC35H1, SLC36A1, SLC36A4, SLC37A1, SLC37A2, SLC37A3, SLC38A1, SLC38A10, SLC38A11, SLC38A12, SLC38A2, SLC38A5, SLC38A6, SLC38A7, SLC38A9, SLC39A1, SLC39A10, SLC39A11, SLC39A13, SLC39A14, SLC39A2, SLC39A3, SLC39A4, SLC39A5, SLC39A6,
SLC39A8, SLC39A9, SLC3A2, SLC40A1, SLC41A1, SLC41A3, SLC43A1, SLC43A2, SLC43A3, SLC44A1, SLC44A2, SLC44A3, SLC44A5, SLC45A4, SLC46A2, SLC46A3, SLC47A1, SLC48A1, SLC49A3, SLC49A4, SLC4A1, SLC4A11, SLC4A1AP, SLC4A2, SLC4A4,
SLC4A5, SLC4A7, SLC4A9, SLC50A1, SLC51A, SLC51B, SLC52A1, SLC52A2, SLC5A10, SLC5A11, SLC5A12, SLC5A5, SLC5A6, SLC60A2, SLC61A1, SLC66A1, SLC66A1LP, SLC66A2, SLC66A3, SLC67A1, SLC67A2, SLC68A1, SLC6A11, SLC6A13, SLC6A14,
SLC6A15, SLC6A17, SLC6A20, SLC6A6, SLC6A7, SLC6A8, SLC6A9, SLC71A1, SLC71A2, SLC71A3P, SLC75A1, SLC7A1, SLC7A10, SLC7A4, SLC7A5, SLC7A6, SLC7A6OS, SLC7A7, SLC7A8, SLC8A1, SLC8A3, SLC8B1, SLC9A1, SLC9A2, SLC9A5,
SLC9A6, SLC9A7, SLC9A8, SLC9A9, SLC9B1, SLC9B2, SLC9D1, SLCO2B1, SLCO3A1, SLCO4A1, SLCO4C1, SLCO5A1, SLCO6A1, SLF1, SLF2, SLFN11, SLFN12, SLFN12L, SLFN13, SLFN14, SLFN5, SLIRP, SLIRP-OT1, SLIT2, SLIT3,
SLITRK1, SLITRK2, SLITRK3, SLITRK4, SLITRK5, SLITRK6, SLK, SLMAP, SLPI, SLTM, SLU7, SLURP1, SLX1B, SLX4, SLX4IP, SLX9, SMAD1, SMAD2, SMAD3, SMAD4, SMAD5, SMAD7, SMAD9, SMAGP, SMAP1,
SMAP2, SMARCA1, SMARCA2, SMARCA4, SMARCA5, SMARCAD1, SMARCAL1, SMARCB1, SMARCC1, SMARCC2, SMARCD1, SMARCD2, SMARCD3, SMARCE1, SMC1A, SMC2, SMC3, SMC4, SMC5, SMC6, SMCO2, SMCO3, SMCO4, SMCP, SMCR8,
SMDT1, SMG1, SMG5, SMG6, SMG7, SMG8, SMG9, SMIM10, SMIM11, SMIM14, SMIM15, SMIM19, SMIM20, SMIM21, SMIM23, SMIM24, SMIM29, SMIM5, SMIM7, SMIM8, SMIM9, SMN1, SMN2, SMNDC1, SMO,
SMOC1, SMOX, SMPD1, SMPD2, SMPD3, SMPD4, SMPDL3A, SMPDL3B, SMR3B, SMS, SMTN, SMTNL1, SMTNL2, SMU1, SMUG1, SMURF1, SMURF2, SMYD2, SMYD3, SMYD4, SMYD5, SNAI1, SNAI2, SNAI3, SNAP23,
SNAP29, SNAP47, SNAP91, SNAPC1, SNAPC2, SNAPC3, SNAPC4, SNAPC5, SNAPIN, SNCA, SNCAIP, SNCB, SNCG, SND1, SNF8, SNHG32, SNIP1, SNN, SNORC, SNRK, SNRNP200, SNRNP25, SNRNP27, SNRNP35, SNRNP40,
SNRNP48, SNRNP70, SNRPA, SNRPA1, SNRPB, SNRPB2, SNRPC, SNRPD1, SNRPD2, SNRPD3, SNRPE, SNRPF, SNRPG, SNTA1, SNTB1, SNTB2, SNU13, SNUPN, SNURF, SNW1, SNX1, SNX10, SNX11, SNX12, SNX13,
SNX14, SNX15, SNX16, SNX17, SNX18, SNX19, SNX2, SNX20, SNX21, SNX22, SNX24, SNX25, SNX27, SNX29, SNX3, SNX30, SNX31, SNX32, SNX33, SNX4, SNX5, SNX6, SNX7, SNX8, SNX9,
SOAT1, SOAT2, SOBP, SOCS1, SOCS2, SOCS3, SOCS4, SOCS5, SOCS6, SOCS7, SOD1, SOD2, SON, SORBS1, SORBS2, SORBS3, SORCS1, SORD, SORL1, SORT1, SOS1, SOS2, SOWAHA, SOWAHB, SOX12,
SOX15, SOX17, SOX2, SOX30, SOX4, SOX6, SOX7, SOX8, SOX9, SP1, SP100, SP110, SP140, SP140L, SP2, SP3, SP4, SP6, SP8, SPA17, SPACA1, SPACA9, SPACDR, SPAG1, SPAG16,
SPAG17, SPAG4, SPAG5, SPAG7, SPAG8, SPAG9, SPANXB1, SPANXC, SPANXD, SPANXN4, SPARC, SPART, SPAST, SPATA12, SPATA16, SPATA17, SPATA18, SPATA2, SPATA20, SPATA21, SPATA24, SPATA25, SPATA2L, SPATA31D1, SPATA31F1

Gene set: Bone_marrow
